Disease: immunodeficiency 71
Species: Drosophila melanogaster
Database: Alliance of Genome Resources disease annotations
Description: A combined immunodeficiency characterized by thrombocytopenia, impaired neutrophil and T-cell chemotaxis, impaired T-cell activation, and onset in infancy or early childhood of recurrent infections and inflammatory features that has material basis in homozygous or compound heterozygous mutation in the ARPC1B gene on chromosome 7q22.1.
Identifier: DOID:0112004
Synonyms: ARPC1B-RELATED CONDITION; IMD71; immunodeficiency-71 with inflammatory disease and congenital thrombocytopenia; platelet abnormalities with eosinophilia and immune-mediated inflammatory disease; PLTEID
Parent terms: is a autosomal recessive disease; is a combined immunodeficiency; is a blood platelet disease; is a Eosinophilia; is a Inflammation
Evidence codes: IEA electronic annotation

Associated genes (1):
- Arpc1 (Actin-related protein 2/3 complex, subunit 1): implicated via orthology, IEA based on ARPC1B (Hsa)
